Organism: Rattus norvegicus
Source: Gene Ontology annotations
Aspect: biological process
Evidence codes: IBA biological aspect of ancestor; IEA electronic annotation; ISO sequence orthology; ISS sequence or structural similarity; TAS traceable author statement

Genes annotated directly (13):
- Rad50 (RAD50 double strand break repair protein): involved in, ISS; IBA; ISO
- Tert (telomerase reverse transcriptase): involved in, ISS; IBA; IEA; ISO
- Nop10 (NOP10 ribonucleoprotein): involved in, IEA; ISO
- Hsp90ab1 (heat shock protein 90 alpha family class B member 1): acts upstream of positive effect, ISO
- Wrap53 (WD repeat containing, antisense to TP53): involved in, ISS; IEA; ISO
- Ptges3 (prostaglandin E synthase 3): acts upstream of positive effect, ISO | involved in, IBA
- Terc (telomerase RNA component): involved in, TAS PMID:10423530; IEA; ISO
- Gar1 (GAR1 ribonucleoprotein): involved in, ISS; IBA; ISO
- Pinx1 (PIN2/TERF1 interacting, telomerase inhibitor 1): acts upstream of or within, ISO
- Dkc1 (dyskerin pseudouridine synthase 1): involved in, ISS; ISO
- Hmbox1 (homeobox containing 1): involved in, IEA; ISO
- Acd (ACD, shelterin complex subunit and telomerase recruitment factor): involved in, IEA; ISO
- Hsp90aa1 (heat shock protein 90 alpha family class A member 1): acts upstream of positive effect, ISO

Genes annotated directly: involved in, ISO (4):
- Nhp2 (NHP2 ribonucleoprotein)
- Pot1 (protection of telomeres 1)
- Terf1 (telomeric repeat binding factor 1)
- Xrcc5 (X-ray repair cross complementing 5)

Shown not to apply (2):
- Parp4 (poly (ADP-ribose) polymerase family, member 4): acts upstream of or within, ISO
- Tep1 (telomerase associated protein 1): acts upstream of or within, ISO

GO term: telomere maintenance via telomerase
The maintenance of proper telomeric length by the addition of telomeric repeats by telomerase.
Identifier: GO:0007004
Synonyms: telomerase-dependent telomere maintenance
Parent terms: is a RNA-templated DNA biosynthetic process; is a telomere maintenance via telomere lengthening
